atrophic muscular disease
Homo sapiens, Harmonizome dataset DISEASES Text-mining Gene-Disease Association Evidence Scores

Set type: disease
Association: gene-disease associations from automated text-mining of biomedical literature
Measurement: association by text-mining

Genes (516):
DMD, DAG1, LAMA2, DYSF, UTRN, EMD, SGCA, CAPN3, PABPN1, FKTN, FKRP, LMNA, SGCD, SGCG, CAV3, GNE, POMT1, POMGNT1, MSTN, DUX4L6, GK, COL6A2, SGCB, COL6A3, DUX4L8,
MYOD1, POMT2, DNM2, ANO5, COL6A1, MYOT, SSPN, TTN, PLEC, FRG1, MGAT4C, TRIM32, MYOG, SELENON, PIK3C2A, ITGA7, MYOF, DMPK, NEB, MYF5, MB, LAMB2, MYH7, TRIM72, DTNB,
DUX4L9, ELP1, CASQ1, MYH6, SNTA1, FRG2, CKM, PKLR, CNBP, SUN1, SYNE1, DNAH8, EIF6, NR0B1, SGCE, PAX7, PKM, GLB1, CAVIN1, BANF1, PDLIM3, SLMAP, MBNL1, MATR3, TRPC1,
CASQ2, SNTB1, TCAP, DNAJB6, LEMD3, LMNB1, FRG2B, LARGE1, VCL, MGAT5, RAB4A, CAPN2, ANKRD2, AHNAK, CACNA1S, CRPPA, CMYA5, CKMT2, MYL1, LARGE2, LY86, CAST, FLNC, CKMT1B, LMNB2,
SPTB, LDB3, DPM3, MYH2, CA3, SNTB2, RYR1, ACTN2, CKMT1A, AQP4, ACHE, ZFP64, PRR20C, PRR20E, TUBBP1, TUBBP5, FST, SHC2, EGFLAM, FHL1, PRR20A, B3GALNT2, TPM1, LTBP4, CKB,
DCN, CHKA, DUXA, GMPPB, SYNM, IGF1, MYOZ1, PLS1, CHKB, APPL1, GPX1, ANK1, BGN, PAMR1, MYH8, GPX5, GPX4, PAX3, TAF11, TRPV2, MBNL3, FBXO32, CRYAB, CYBB, DCTN4,
MYH3, ALG1, MYF6, PPIF, CAV1, TGFB1, PARVB, VCP, MYBPC1, YARS1, SACS, LMO7, MYEF2, SGCZ, RXYLT1, ATP2A1, SLC25A4, POMK, DPM1, BAG3, IL1RAPL1, CELF1, CLCN1, PRKN, DNAJB1,
OTC, BBOX1, NEURL2, AHNAK2, IGFN1, AMPD1, SPATA18, KTN1, CTSB, CALM3, CALM2, B3GNT1, MRI1, CALM1, MYOM2, SIMC1, COL6A6, GARIN3, TRIM43, PDE5A, MEF2C, TMEM43, MTM1, MYH1, HPX,
SLN, QDPR, AKT1, XK, KEL, FN1, ASH1L, TRIM17, OTOF, CMAHP, DES, STIM1, LBR, ST14, COL6A5, NOL8, TOR1AIP1, TNPO3, GAA, LDHAL6A, YAF2, ACE, MIR133B, B3GALNT1, SOD2,
MYOCD, MMD2, TNNT2, FGF2, CTSS, APOC2, AMELY, ANKRD1, PFKM, TPM2, SMG1, HSPA4, GOT1, SRRM2, NAP1L1, TNNT1, ACYP1, SELENOK, PLN, HMGB2, XG, PYGB, GOT2, PYGL, NEK6,
ADAM12, ANO2, LDHAL6B, AMELX, AVL9, CS, BCHE, KCNJ10, HNRNPA1, P2RX2, MLIP, MLC1, PYGM, RIPOR2, OBSCN, H3-7, TRPM4, COL22A1, SPP1, H3-3B, H3-3A, MAN1C1, TGFBI, ATP2A2, MBD3L2,
EID2B, JPH1, HSPB6, PMP22, PGM5, ACP3, MAMSTR, LAMA4, RYR2, LAMA1, DRP2, STAU2, SMG8, FBXO40, PVALB, MMP9, PRMT3, PROM1, CHST10, NID1, CALD1, UPF1, MYH13, NAXE, ZFX,
SDK2, ACTC1, ACTA1, GPX3, PITX1, MBNL2, SRL, CRYM, ACYP2, SRY, TMEM26, LDHB, ALPP, C1QBP, TNNT3, MYL6B, SNX25, ANK2, ENO3, MYL3, HNRNPC, DOK7, WWP1, MEF2A, NCAM1,
TRIM11, ILK, ALPG, KAZN, SIRT1, ALPL, MMP2, ZFY, SRF, DUX4L4, DCTN1, CSRP3, DCTN3, CFL2, GPHN, ZC3H14, ATIC, G6PD, UBL4A, ACTG1, ZSCAN4, MNX1, LDHA, SDC2, YTHDC1,
CD4, CCN2, PIAS4, BNIP3, SAMD4A, CSNK1G2, BPGM, CNR2, INS, PGAM2, DNAJB2, GATM, FOXK1, KRTAP11-1, SMARCD2, INSR, MDH2, MGAM, OR5AC2, CELF2, YIPF7, S1PR2, MMD, TNNI3, NES,
AK1, SDC3, CTBP2, FKBP1A, KLK11, SYT3, MGAT1, ARIH2, SLC8A1, SYTL2, ALDOA, LAMA5, LAMP2, SECISBP2, FLNA, SLC25A31, GSR, SEPTIN12, HNRNPDL, NOS3, MBTPS1, PCYT2, LDHC, NDUFB6, SSBP3,
PRMT1, ITPR3, CLMN, B4GALNT2, ZNF91, ACTB, PGAM1, OBSL1, CAVIN4, MICU1, ALG11, MGAT5B, TXNRD3, PRF1, NOTCH1, CAPN10, F8, GANC, FLNB, SELENOT, TJP1, MYH4, FGF1, PCOLCE, NOTO,
ITGB1, ALDOC, GPR50, MEF2D, TRPC3, DPM2, PGK1, MYL2, PACSIN2, ORAI1, KCNJ12, FKBP1C, GJA1, CTSC, TAFAZZIN, TMSB4X, NRIP1, NGF, RNF135, GAMT, CD68, ITPR1, TNF, NT5E, CD44,
CEPT1, GFAP, DYNLT3, FKBP14, PRX, VBP1, CTSA, DMRT2, HSPB8, TRIP6, CAT, NUP153, CELSR3, SNORA29, HRC, ANO10, SORBS2, NR3C1, P2RX1, YY1, CHPT1, NPPB, RPS14, SRSF2, SLURP1,
MYPN, KMT5B, TRPC6, PLOD3, ADAM28, PEMT, NFATC1, AATF, ZKSCAN7, ITGB1BP2, FARP1, GSN, BCLAF1, MIR31, NDFIP1, MSRB1, SLC25A5, ERBIN, TRIM71, F9, HTT, CSPG4, AR, TLN2, FICD,
ITGA6, PLA2G6, LY6D, GINS2, F8A2, F8A1, BAX, CD34, HOMER2, MYOM1, WNT7A, TMOD1, IPO13, CAPN9, ALDOB, HFM1
